# negative regulation of lipid biosynthetic process

Organism: Pseudomonas aeruginosa PAO1
Source: Gene Ontology annotations
Aspect: biological process
Evidence codes: IDA direct assay; IMP mutant phenotype

Any process that stops, prevents, or reduces the frequency, rate or extent of the chemical reactions and pathways resulting in the formation of lipids.

Genes annotated directly (2):
- dksA (suppressor protein DksA): involved in, IDA PMID:11160083
- PA1303 (signal peptidase): involved in, IMP PMID:22730125

Identifier: GO:0051055
Synonyms: down regulation of lipid biosynthetic process; down-regulation of lipid biosynthetic process; downregulation of lipid biosynthetic process; negative regulation of lipid anabolism; negative regulation of lipid biosynthesis; negative regulation of lipid formation
Parent terms: is a negative regulation of biosynthetic process; is a negative regulation of lipid metabolic process; is a regulation of lipid biosynthetic process
Regulates: negatively regulates lipid biosynthetic process
